epinephrine biosynthetic process
Gallus gallus, Gene Ontology annotations

The chemical reactions and pathways resulting in the formation of epinephrine, a hormone produced by the medulla of the adrenal glands that increases heart activity, improves the power and prolongs the action of muscles, and increases the rate and depth of breathing. It is synthesized by the methylation of norepinephrine.

Identifier: GO:0042418
Synonyms: adrenaline biosynthesis; adrenaline biosynthetic process; epinephrine anabolism; epinephrine biosynthesis; epinephrine formation; epinephrine synthesis
Parent terms: is a epinephrine metabolic process; is a catecholamine biosynthetic process
Aspect: biological process
Evidence codes: IBA biological aspect of ancestor; IEA electronic annotation

Genes annotated directly (2):
- TH (tyrosine hydroxylase): involved in, IBA; IEA
- THL (tyrosine hydroxylase): involved in, IBA
